microRNA set: RAF1
Species: Homo sapiens
Database: miEAA, NPInter precursor

microRNAs (3):
hsa-mir-148a, hsa-mir-222, hsa-mir-148b
